Bromfenac Action Pathway
Homo sapiens, SMPDB, Enrichment Map gene sets

Identifier: SMP0000102

Genes (29):
- AKR1C3 (aldo-keto reductase family 1 member C3)
- ALOX12 (arachidonate 12-lipoxygenase, 12S type)
- ALOX12B (arachidonate 12-lipoxygenase, 12R type)
- ALOX15 (arachidonate 15-lipoxygenase)
- ALOX15B (arachidonate 15-lipoxygenase type B)
- ALOX5 (arachidonate 5-lipoxygenase)
- CBR1 (carbonyl reductase 1)
- CYP2B6 (cytochrome P450 family 2 subfamily B member 6)
- CYP2C8 (cytochrome P450 family 2 subfamily C member 8)
- CYP2E1 (cytochrome P450 family 2 subfamily E member 1)
- CYP2J2 (cytochrome P450 family 2 subfamily J member 2)
- CYP2U1 (cytochrome P450 family 2 subfamily U member 1)
- CYP4A11 (cytochrome P450 family 4 subfamily A member 11)
- CYP4F2 (cytochrome P450 family 4 subfamily F member 2)
- CYP4F3 (cytochrome P450 family 4 subfamily F member 3)
- CYP4F8 (cytochrome P450 family 4 subfamily F member 8)
- EPHX2 (epoxide hydrolase 2)
- GGT1 (gamma-glutamyltransferase 1)
- GPX1 (glutathione peroxidase 1)
- LTA4H (leukotriene A4 hydrolase)
- LTC4S (leukotriene C4 synthase)
- PLA2G4B (phospholipase A2 group IVB)
- PRXL2B (peroxiredoxin like 2B)
- PTGDS (prostaglandin D2 synthase)
- PTGES (prostaglandin E synthase)
- PTGIS (prostaglandin I2 synthase)
- PTGS1 (prostaglandin-endoperoxide synthase 1)
- PTGS2 (prostaglandin-endoperoxide synthase 2)
- TBXAS1 (thromboxane A synthase 1)
